polyamine transmembrane transporter activity
Caenorhabditis elegans, Gene Ontology annotations

Enables the transfer of polyamines, organic compounds containing two or more amino groups, from one side of a membrane to the other.

Identifier: GO:0015203
Parent terms: is a transmembrane transporter activity
Aspect: molecular function
Evidence codes: IBA biological aspect of ancestor; IMP mutant phenotype

Genes annotated directly (3):
- catp-7 (Cation-transporting ATPase): enables, IBA
- catp-6 (Cation-transporting ATPase 13A3;Cation-transporting P-type ATPase N-terminal domain-containing protein;putative cation-transporting ATPase catp-6): enables, IBA
- catp-5 (Cation-transporting ATPase;Cation-transporting ATPase catp-5): enables, IMP (occurs in intestinal cell) PMID:19762559; IBA
